GO term: pre-mRNA 5'-splice site binding
Species: Xenopus tropicalis
Database: Gene Ontology annotations
Description: Binding to a pre-mRNA 5' splice site sequence.
Identifier: GO:0030627
Synonyms: pre-mRNA 5' splice site binding
Parent terms: is a pre-mRNA binding
Aspect: molecular function
Evidence codes: IBA biological aspect of ancestor; IEA electronic annotation

Genes annotated directly (3):
- snrpc (small nuclear ribonucleoprotein polypeptide C): enables, IEA
- prpf39 (pre-mRNA processing factor 39): contributes to, IBA
- prpf39.2 (PRP39 pre-mRNA processing factor 39 homolog, gene 2): contributes to, IBA
